GO term: iron ion transmembrane transport
Species: Aspergillus nidulans FGSC A4
Database: Gene Ontology annotations
Description: A process in which an iron ion is transported from one side of a membrane to the other by means of some agent such as a transporter or pore.
Identifier: GO:0034755
Synonyms: iron ion membrane transport; transmembrane iron transport
Parent terms: is a iron ion transport; is a monoatomic cation transmembrane transport
Child terms with annotated genes: iron import into the mitochondrion (1); iron-sulfur cluster transmembrane transport (1)
Aspect: biological process
Evidence codes: IBA biological aspect of ancestor; IEA electronic annotation

Genes annotated directly (4):
- ANIA_03681 (Fe2+/Mn2+ transporter): involved in, IEA
- ANIA_04990 (VIT1/CCC1 transporter family protein): involved in, IEA
- ANIA_05633 (uncharacterized protein): involved in, IBA
- ANIA_06845 (putative iron-regulated transporter): involved in, IEA

Further genes annotated to more specific terms (2):
- mrsA (putative mitochondrial carrier protein)
- atm1 (ATP-binding cassette Fe/S cluster precursor transporter atm1)
